# RUVBL1 (RuvB like AAA ATPase 1)

Organism: Homo sapiens
Source: GTRD 20.06
Method: at least one ChIP-seq meta-cluster of the factor in the promoter, -1000 to +100 bp from the transcription start site

Bound genes (203):
AAR2, AC008443.4, AC008738.1, AC026191.1, AC051619.8, AC096649.1, AC108134.2, AC137630.3, ACYP2, AL137802.2, AL360012.1, ALG11, ALOXE3, ANG, ANKRD17, ANKRD17-DT, ARHGAP1, ARHGDIA, ARL6IP1, ATF2, ATP5MC2, ATP7B, B4GAT1, B4GAT1-DT, BANF1,
BCAR3, BCLAF1, BICRAL, BKGD, C17orf75, C1orf174, C2orf42, CCDC47, CCNG2, CENPK, CEP95, CFAP418, CHD2, DDX42, DDX5, DMAC2, DPP9, EEF1A1, EEF1AKMT3, EIF1AD, EIF4G2, EMG1, EMG1-1, ENPP3, ENSG00000181222,
ENSG00000224157, ENSG00000224467, ENSG00000228393, ENSG00000230530, ENSG00000230695, ENSG00000233396, ENSG00000234690, ENSG00000239523, ENSG00000250222, ENSG00000257921, ENSG00000258325, ENSG00000258790, ENSG00000259060, ENSG00000259171, ENSG00000259522, ENSG00000260342, ENSG00000261348, ENSG00000263809, ENSG00000267477, ENSG00000268858, ENSG00000271040, FBXO31, FMC1, FMC1-LUC7L2, FTSJ3,
GPT2, GSTA4, H2AC6, H2BC4, H4C8, HACD2, HIST1H3B, HJV, HNRNPC, HSP90AB1, HSPA6, ILF2, IMPDH2, IPO4, ITFG2, ITFG2-AS1, KRABD5, LDLR, LINC01623, LINC01962, LOC101928053, LRP3, LTA4H, MAP1LC3B, MED23,
METTL1, MIR3193, MIR933, MITD1, MKKS, MMADHC, MRPL30, MYNN, MZT2B, NACA, NCOA7, NDUFS7, NKAPD1, PBLD, PCBP1-AS1, PCLAF, PEX1, PFKM, PHB2, PIH1D2, PLXDC1, POLG, POLG-DT, POLR3E, PPEF1,
PPP2R3C, PPP6R3, PPWD1, PRDX1, PRKRA, PRMT5, PRMT5-DT, PRORP, PSMC5, PUM1, RAB11A, RABGGTB, RBM48, RCC1, RN7SK, RNASE11, RNASE4, RNU1-1, RNU11, RNU5A-1, RNU5B-1, RNVU1-6, RPL11, RPL18, RPL24,
RPL26, RPL41, RPL7L1, RPRD1B, RPS12, RPS14, SACM1L, SDCBP2-AS1, SEC23B, SENP1, SERBP1, SHF, SLX4IP, SMPD4, SNHG3, SNHG8, SNORA24, SNORD12B, SNORD45C, SNRPB, SNRPG, SPATA2, SPHK2, SRCAP, SRGAP3,
SRSF3, TAF1D, TANK, TBCC, TET2, THAP2, THUMPD3, TIA1, TMEM18, TMEM242, TPD52L2, TRIP4, TTI1, UBAC2, UBAC2-AS1, UFC1, USP1, VTRNA1-1, VTRNA1-2, VTRNA1-3, ZBTB4, ZFC3H1, ZKSCAN2, ZNF207, ZNF408,
ZNF653, ZNF839, ZNFX1
